# interommatidial bristle

Organism: Drosophila melanogaster
Source: FlyBase phenotype annotations (phenotypic class, or the anatomical structure affected)

Small mechanosensory hair found between ommatidia of the adult eye (Ready et al., 1976). There are around 600-650 of these per eye (Eichler et al., 2024) and they are usually found at the anterior ends of each of the two horizontal faces of each (hexagonal) ommatidium (Ready et al., 1976). Their placement is less regular towards the anterior region of the eye and they are not usually found around the edges of the eye (Ready et al., 1976).

Genes whose perturbation gives this phenotype (128):
- Tom (Twin of m4): Tom<105> PMID:10662650
- DCTN1-p150 (Dynactin 1, p150 subunit): DCTN1-p150<Gl-1> PMID:7593168; DCTN1-p150<Gl-1> PMID:9108366
- dpp (decapentaplegic): dpp<e90> (pupal stage P7, heat sensitive) PMID:17428827
- Dok (Downstream of kinase): Dok<PG155> PMID:16339186
- E2f1 (E2F transcription factor 1): E2f1<su89> (ectopic) PMID:12881421; E2f1<hs.PA> PMID:8647438
- neur (neuralized): neur<11> (somatic clone) PMID:6443124; neur<A101> (somatic clone) PMID:10970873; neur<11> (somatic clone) PMID:11344304; 2 more
- neb (nebbish): neb<05217> PMID:9398441; neb<k02406> PMID:9398441; neb<24-O> PMID:9230081; 8 more
- cni (cornichon): cni<1> (ectopic) PMID:16396907
- numb (numb): numb<hs.PU> PMID:8313469
- RASSF8 (Ras association domain family member 8): RASSF8<6> PMID:19931458
- CycE (Cyclin E): CycE<JP> PMID:9691043; CycE<hs.PR> PMID:7588070
- cora (coracle): cora<14> PMID:9843584; cora<8> PMID:9843584
- ago (archipelago): ago<3> (ectopic, somatic clone) PMID:11565033
- rdx (roadkill): rdx<unspecified> PMID:16651542; rdx<5> PMID:16651542
- msk (moleskin): msk<5> (somatic clone) PMID:17110483
- pbl (pebble): pbl<EP3415> (temperature conditional) PMID:16905559
- lz (lozenge): lz<235> PMID:8719770; lz<77a7> PMID:8923295; lz<216> PMID:8719770; 3 more
- arm (armadillo): arm<25B> (ectopic, somatic clone) PMID:12091309
- peb (pebbled): peb<1> PMID:11959832
- Ipk2 (Inositol phosphate kinase 2): Ipk2<20B> (P-stage) PMID:26647185
- ASPP (Ankyrin-repeat, SH3-domain, and Proline-rich-region containing Protein): ASPP<8> PMID:18061561
- da (daughterless): da<5B5> (somatic clone) PMID:12091309
- HnRNP-K (Heterogeneous nuclear ribonucleoprotein K): HnRNP-K<GMR.PC> PMID:10523673
- sl (small wing): sl<1> PMID:15469842; sl<2> PMID:9811587; sl<1> PMID:9811587; 5 more
- AP-2sigma (Adaptor Protein complex 2, sigma subunit): AP-2σ<ang-7> (somatic clone) PMID:26920756
- pb (proboscipedia): pb<Rev3.Rev14.hs> PMID:9203141; pb<Rev3.hs> PMID:9203141; pb<hs.PB> PMID:9203141; 1 more
- hbs (hibris): hbs<EP> (increased number) PMID:19504462
- bif (bifocal): bif<R47> (increased number) PMID:11238949; bif<R47> PMID:11238949
- sna (snail): sna<Sco> PMID:10552298
- alpha-Man-Ia (alpha-Mannosidase class I a): α-Man-Ia<A122> PMID:7729592
- Taf1 (TBP-associated factor 1): Taf1<EP421> PMID:10655500; Taf1<XS-2232> PMID:10655500
- Rbf (Retinoblastoma-family protein): Rbf<14> (somatic clone) PMID:10970848; Rbf<GMR.PD> PMID:15256486; Rbf<GMR.PD> PMID:10801421; 3 more
- rst (roughest): rst<6> (ectopic) PMID:10978286
- ato (atonal): ato<SA-KI> PMID:26824657; ato<1> PMID:8196767
- Magi (magi): Magi<ex214> (adult stage) PMID:25725070
- M6 (M6): M6<EY07032> PMID:22762289
- pros (prospero): pros<17> (somatic clone) PMID:10207132; pros<17> PMID:10207134
- Dp (DP transcription factor): Dp<a1> PMID:9271122; Dp<a2> PMID:9271122
- ft (fat): ft<G-rv> (somatic clone, increased number) PMID:15652705; ft<422> (somatic clone) PMID:16996265
- SCAR (SCAR): SCAR<Δ37> (somatic clone) PMID:11854309; SCAR<Δ37> (adult stage, somatic clone) PMID:21884694
- mir-278 (mir-278 stem loop): mir-278<mirvana-1> PMID:16443211
- hpo (hippo): hpo<MGH1> (somatic clone) PMID:12941274; hpo<BF33> (somatic clone, increased number) PMID:14561774
- Abl (Abl tyrosine kinase): Abl<4> PMID:1295746
- sdk (sidekick): sdk<MB05054> (pupal stage, somatic clone) PMID:31353315; sdk<P1> PMID:9310325; sdk<MB05054> (pupal stage) PMID:31353315
- Caf1-55 (Chromatin assembly factor 1, p55 subunit): Caf1-55<long> (somatic clone) PMID:21490066
- dlg1 (discs large 1): dlg1<sw> PMID:8830775; dlg1<18> PMID:8830775
- por (porcupine): por<i8> PMID:8787754; por<2E> PMID:8787754
- wg (wingless): wg<ts.sev> (cold sensitive) PMID:12091309; wg<hs.2sev> (absent, adult stage) PMID:25369031; wg<hs.2sev> PMID:11784000; 12 more
- p53 (p53): p53<GMR.Ex> PMID:12072468
- csw (corkscrew): csw<LE120> PMID:8948575; csw<5> PMID:8948575
- rpr (reaper): rpr<GMR.PW> PMID:9740659
- Pi3K21B (Pi3K21B): Pi3K21B<reg.Ubi.GFP> (P-stage) PMID:38640926
- Orc1 (Origin recognition complex subunit 1): Orc1<hs.PA> PMID:10228158
- rg (rugose): rg<γ6> PMID:12072466
- tefu (telomere fusion): tefu<unspecified> PMID:15296752
- spdo (sanpodo): spdo<3R6> (somatic clone) PMID:16113648
- lace (lace): lace<k05305> PMID:10490662; lace<2> PMID:10490662
- DCAF12 (DDB1 and CUL4 associated factor 12): DCAF12<Δ1> (pharate adult stage, increased number) PMID:26972874
- Rab11 (Rab11): Rab11<EP3017> (somatic clone) PMID:16172984; Rab11<mo> PMID:16172984; Rab11<mo> PMID:19473727
- sav (salvador): sav<3> (increased number) PMID:24012335
- Debcl (Death executioner Bcl-2): Debcl<GMR.PB> PMID:10801447
- Ten-a (Tenascin accessory): Ten-a<900> (increased number) PMID:17890064; Ten-a<654> (increased number) PMID:17890064; Ten-a<900> PMID:17890064; 1 more
- Tsc1 (Tsc1): Tsc1<Q600X> (somatic clone, increased number) PMID:11348592; Tsc1<Q600X> (somatic clone) PMID:11348592; Tsc1<Q87X> (somatic clone) PMID:11348591
- E(rst)B50: E(rst)B50<B189> PMID:10978286
- Ten-m (Tenascin major): Ten-m<628> (somatic clone, increased number) PMID:17685476; Ten-m<628> (somatic clone) PMID:17685476
- gig (gigas): gig<109> PMID:7965385
- coro (Coronin): coro<ex11> PMID:15090595
- ttk (tramtrack): ttk<1e11> (somatic clone) PMID:20003234; ttk<rM730> (somatic clone) PMID:20003234
- pelo (pelota): pelo<1> PMID:7588080
- rho (rhomboid): rho<hs.sev> PMID:16445904
- Itpr (Inositol 1,4,5,-trisphosphate receptor): Itpr<B4> (somatic clone) PMID:10833300; Itpr<90B.0> (somatic clone) PMID:10833300
- Arpc1 (Actin-related protein 2/3 complex, subunit 1): Arpc1<Q25sd> (somatic clone) PMID:11854309; Arpc1<Q25sd> (adult stage, somatic clone) PMID:21884694
- fzr (fizzy-related): fzr<x-3> PMID:16098963
- hid (head involution defective): hid<GMR.PG> PMID:16443211; hid<w138> (increased number) PMID:19100727
- Cdc42 (Cell division cycle 42): Cdc42<GMR.PN> PMID:15888083
- grim (grim): grim<GMR.PC> PMID:8698237; grim<GMR.PC> PMID:16443211
- vri (vrille): vri<5R7.2> (somatic clone) PMID:12835382
- sd (scalloped): sd<12> (ectopic, somatic clone) PMID:17110491; sd<12> (somatic clone) PMID:17110491
- Ser (Serrate): Ser<S.sev.Tag:MYC> PMID:9310338; Ser<S2.sev.Tag:MYC> PMID:9310338; Ser<S.GMR.Tag:MYC> PMID:9310338; 1 more
- Rac1 (Rac1): Rac1<GMR.PN> PMID:11468292
- IKKepsilon (I-kappaB kinase epsilon): IKKε<3> PMID:16540511; IKKε<1> PMID:16540511; IKKε<5> PMID:16540511; 3 more
- cutlet (cutlet): cutlet<unspecified> PMID:11161570
- tant (tantalus): tant<2> (increased number) PMID:11397012; tant<2> PMID:11397012
- Nos (Nitric oxide synthase): Nos<4.GMR.Tag:FLAG> PMID:15256486
- Spase12 (Spase 12-subunit): Spase12<C24> (somatic clone) PMID:23573290
- klar (klarsicht): klar<marb-CD4> PMID:7956836
- fw (furrowed): fw<U2> PMID:9006078; fw<1> PMID:9006078
- phyl (phyllopod): phyl<15> PMID:7888014
- Mer (Merlin): Mer<4>; Mer<B2> (pupal stage, somatic clone, increased number) PMID:17258190; Mer<4> (somatic clone) PMID:20498073; 2 more
- cpb (capping protein beta): cpb<unspecified> (somatic clone) PMID:16143599
- kmr (kramer): kmr<2> PMID:31091453; kmr<1> PMID:31091453
- aos (argos): aos<p2> PMID:1286772; aos<p1> PMID:1286772; aos<p2e1> PMID:1286772; 3 more
- crb (crumbs): crb<11A22> (somatic clone) PMID:11850625; crb<82-04> (somatic clone) PMID:20498073
- ex (expanded): ex<697>; ex<e1> (somatic clone) PMID:20498073; ex<MGH1> (somatic clone, increased number) PMID:17258190; 1 more
- hop (hopscotch): hop<25> PMID:10479459; hop<3> PMID:10479459; hop<32> PMID:10479459
- Pten (Phosphatase and tensin homolog): Pten<dj189> (somatic clone) PMID:10790335; Pten<3> (somatic clone) PMID:10617573; Pten<1> (somatic clone) PMID:10617573; 2 more
- yata (yata): yata<KE2.1> PMID:19209226
- sona (sol narae): sona<13> PMID:27535473
- Kap-alpha3 (karyopherin alpha3): Kap-α3<D93> (somatic clone) PMID:14704178
- sv (shaven): sv<spa-1> PMID:9284046; sv<de> PMID:9655816; sv<n> PMID:9655816; 3 more
- put (punt): put<62> (heat sensitive) PMID:9504926; put<135> PMID:9504926
- Raf (Raf oncogene): Raf<12> PMID:16763554
- hep (hemipterous): hep<r75> PMID:10757786
- S (Star): S<Koj-R4> PMID:10068471; S<Kojak> PMID:10068471; S<1> PMID:17247151
- sti (sticky): sti<Z3-5829> PMID:18245345
- pix (pixie): pix<3c2> PMID:16291791
- N (Notch): N<264-39> (somatic clone) PMID:6443124; N<l1N-ts1> (somatic clone) PMID:6443124; N<int.hs> (heat sensitive) PMID:8601489; 3 more
- cype (cyclope): cype<03771> (somatic clone) PMID:11514451; cype<03771> (somatic clone, increased number) PMID:11514451
- arr (arrow): arr<2> (somatic clone) PMID:14602079
- Mad (Mothers against dpp): Mad<12> (pupal stage P7, somatic clone) PMID:17428827
- WASp (WASp): WASp<1> (somatic clone) PMID:11854309
- mam (mastermind): mam<2> (somatic clone) PMID:6443124
- vvl (ventral veins lacking): vvl<H599> (somatic clone) PMID:12702660
- nmo (nemo): nmo<P1> PMID:8033204
- slf (schlaff): slf<2L-199-7> (clone of cells) PMID:30926832
- kibra (kibra): kibra<del> (somatic clone) PMID:20498073
- Rho1 (Rho1): Rho1<GMR.PH> PMID:15888083
- Roa (Rough anteriorly): Roa<SCG1> PMID:8846898
- twf (twinfilin): twf<EP3701> PMID:11724820
- Chc (Clathrin heavy chain): Chc<4> (pupal stage) PMID:19027066
- dsh (dishevelled): dsh<1> PMID:31091453; dsh<1> PMID:8149913
- nkd (naked cuticle): nkd<2> (somatic clone) PMID:11274052
- mir-bft (bereft): mir-bft<24> PMID:12019237; mir-bft<225> PMID:12019237; mir-bft<6> PMID:12019237; 4 more
- prg (piragua): prg<3> (somatic clone) PMID:28011160
- Cyfip (Cytoplasmic FMR1 interacting protein): Cyfip<85.1> (pharate adult stage, somatic clone) PMID:21884694
- Delta (delta): Delta<6B> (somatic clone, heat sensitive) PMID:6443124; Delta<sev.PS> PMID:8756291; Delta<TM.sev> PMID:8756291; 5 more
- Usp47 (Ubiquitin specific protease 47): Usp47<Δ1> (increased number) PMID:18160715
- egg (eggless): egg<GS7132> PMID:17652514

Identifier: FBbt:00004133
Synonyms: eye bristle; InOm bristle; interfacetal bristle
Parent terms: is a adult head bristle; is a microchaeta; part of eye
